Organism: Drosophila melanogaster
Source: Alliance of Genome Resources disease annotations
Evidence codes: IEA electronic annotation

Associated genes (219):
- Meltrin: implicated via orthology, IEA based on ADAM28 (Hsa)
- mnd: marker via orthology, IEA based on SLC7A5 (Hsa)
- lz: marker via orthology, IEA based on RUNX1 (Hsa)
- SC35: marker via orthology, IEA based on SRSF2 (Hsa)
- babo: implicated via orthology, IEA based on ACVR1B (Hsa)
- SdhCL: implicated via orthology, IEA based on SDHC (Hsa)
- CAH16: implicated via orthology, IEA based on CA12 (Hsa)
- osa: marker via orthology, IEA based on ARID1A (Hsa) | implicated via orthology, IEA based on ARID1A (Hsa), ARID1B (Hsa)
- Hrb87F (Heterogeneous nuclear ribonucleoprotein at 87F): marker via orthology, IEA based on HNRNPA2B1 (Hsa); IEA based on HNRNPA1 (Hsa)
- SF2: marker via orthology, IEA based on SRSF1 (Hsa)
- chico: marker via orthology, IEA based on IRS4 (Hsa)
- Cht10 (Chitinase 10): marker via orthology, IEA based on CHI3L1 (Hsa)
- Ndc80 (Ndc80): marker via orthology, IEA based on NDC80 (Hsa)
- hop (hopscotch): implicated via orthology, IEA based on JAK2 (Hsa); IEA based on JAK1 (Hsa)
- Ranbp21: implicated via orthology, IEA based on XPO5 (Hsa)
- Sap-r: implicated via orthology, IEA based on SFTPB (Hsa)
- RnrS: marker via orthology, IEA based on RRM2 (Hsa)
- kug: implicated via orthology, IEA based on FAT1 (Hsa)
- LanB2: marker via orthology, IEA based on LAMC2 (Hsa)
- Fum3: implicated via orthology, IEA based on FH (Hsa)
- nAChRalpha3: implicated via orthology, IEA based on CHRNA3 (Hsa), CHRNA5 (Hsa); IEA based on CHRNA3 (Hsa); IEA based on CHRNB4 (Hsa)
- CAH4 (Carbonic anhydrase 4): implicated via orthology, IEA based on CA12 (Hsa)
- Tsf2: implicated via orthology, IEA based on LTF (Hsa)
- FoxP: marker via orthology, IEA based on FOXP1 (Hsa)
- Decay: implicated via orthology, IEA based on CASP3 (Hsa)
- RunxB: implicated via orthology, IEA based on RUNX2 (Hsa), RUNX3 (Hsa) | marker via orthology, IEA based on RUNX1 (Hsa)
- betaTub60D: implicated via orthology, IEA based on TUB2 (Sce)
- SdhC: implicated via orthology, IEA based on SDHC (Hsa)
- vtd: implicated via orthology, IEA based on RAD21 (Hsa)
- Hr96: implicated via orthology, IEA based on VDR (Hsa)
- nAChRbeta1: implicated via orthology, IEA based on CHRNB4 (Hsa); IEA based on CHRNA5 (Hsa)
- PolE1: implicated via orthology, IEA based on POLE (Hsa)
- robo1: marker via orthology, IEA based on Robo1 (Rno)
- robo3: marker via orthology, IEA based on Robo1 (Rno)
- Lpt: implicated via orthology, IEA based on KMT2C (Hsa)
- Cyt-c-d: implicated via orthology, IEA based on CYCS (Hsa) | marker via orthology, IEA based on CYCS (Hsa)
- E(z): marker via orthology, IEA based on EZH2 (Hsa)
- hay (haywire): implicated via orthology, IEA based on ERCC3 (Hsa)
- Stat92E (Signal-transducer and activator of transcription protein at 92E): marker via orthology, IEA based on STAT5B (Hsa)
- hzg: marker via orthology, IEA based on CTDSPL (Hsa)
- CG33177: marker via orthology, IEA based on PTGES (Hsa)
- Mgstl: marker via orthology, IEA based on PTGES (Hsa)
- trr: implicated via orthology, IEA based on KMT2D (Hsa)
- Mdr50: implicated via orthology, IEA based on ABCB1 (Hsa)
- eEF2: marker via orthology, IEA based on EEF2 (Hsa)
- Axn: marker via orthology, IEA based on AXIN1 (Hsa)
- Cyp49a1: implicated via orthology, IEA based on CYP24A1 (Hsa) | marker via orthology, IEA based on CYP24A1 (Hsa)
- Idgf5: marker via orthology, IEA based on CHI3L1 (Hsa)
- dap: marker via orthology, IEA based on CDKN1B (Hsa)
- Utx: implicated via orthology, IEA based on KDM6A (Hsa)
- Jheh3: marker via orthology, IEA based on EPHX1 (Hsa)
- Mlh1: marker via orthology, IEA based on MLH1 (Hsa)
- Idgf6: marker via orthology, IEA based on CHI3L1 (Hsa)
- Cht7: marker via orthology, IEA based on CHI3L1 (Hsa)
- CD98hc: marker via orthology, IEA based on SLC3A2 (Hsa) | implicated via orthology, IEA based on SLC3A2 (Hsa)
- Pdk1: marker via orthology, IEA based on PDPK1 (Hsa)
- JhI-21: marker via orthology, IEA based on SLC7A5 (Hsa)
- lectin-24A: implicated via orthology, IEA based on SFTPD (Hsa)
- siz: marker via orthology, IEA based on IQSEC1 (Hsa)
- Cyp12a5: implicated via orthology, IEA based on CYP24A1 (Hsa) | marker via orthology, IEA based on CYP24A1 (Hsa)
- CG30016: marker via orthology, IEA based on TTR (Hsa)
- Mer: marker via orthology, IEA based on NF2 (Hsa)
- Kdm5: marker via orthology, IEA based on KDM5A (Hsa)
- inaC: implicated via orthology, IEA based on PRKCB (Hsa)
- fkh: marker via orthology, IEA based on FOXA1 (Hsa), FOXA2 (Hsa); IEA based on FOXA1 (Hsa)
- ItgaPS4: marker via orthology, IEA based on ITGA9 (Hsa)
- CG4332: implicated via orthology, IEA based on CLPTM1L (Hsa)
- tai: implicated via orthology, IEA based on NCOA2 (Hsa)
- JMJD6: implicated via orthology, IEA based on JMJD6 (Hsa)
- emb (embargoed): implicated via orthology, IEA based on XPO1 (Hsa)
- Idgf4: marker via orthology, IEA based on CHI3L1 (Hsa)
- MRP: implicated via orthology, IEA based on ABCC2 (Hsa)
- Pten: implicated via orthology, IEA based on PTEN (Hsa)
- Irp-1A: marker via orthology, IEA based on IREB2 (Hsa)
- CG34355: marker via orthology, IEA based on THBD (Hsa)
- hyd: marker via orthology, IEA based on UBR5 (Hsa)
- Cph: marker via orthology, IEA based on BCL11A (Hsa)
- NSD: implicated via orthology, IEA based on NSD2 (Hsa)
- Cyp301a1: marker via orthology, IEA based on CYP24A1 (Hsa) | implicated via orthology, IEA based on CYP24A1 (Hsa)
- Cortactin: marker via orthology, IEA based on CTTN (Hsa)
- Galphaq: marker via orthology, IEA based on GNAQ (Hsa)
- AMPKalpha: marker via orthology, IEA based on PRKAA1 (Hsa)
- Fum2: implicated via orthology, IEA based on FH (Hsa)
- Ugt35C1: implicated via orthology, IEA based on UGT1A1 (Hsa)
- kay: marker via orthology, IEA based on FOSL2 (Hsa)
- Cyp12a4: implicated via orthology, IEA based on CYP24A1 (Hsa) | marker via orthology, IEA based on CYP24A1 (Hsa)
- Diap1 (Death-associated inhibitor of apoptosis 1): marker via orthology, IEA based on BIRC2 (Hsa), BIRC3 (Hsa) | implicated via orthology, IEA based on BIRC3 (Hsa)
- nAChRalpha4: implicated via orthology, IEA based on CHRNA5 (Hsa)
- Cbl: implicated via orthology, IEA based on CBL (Hsa), CBLB (Hsa); IEA based on CBLB (Hsa)
- run: implicated via orthology, IEA based on RUNX2 (Hsa), RUNX3 (Hsa)
- Hr3: implicated via orthology, IEA based on RORA (Hsa)
- CG8360: implicated via orthology, IEA based on CDA (Hsa)
- ct: marker via orthology, IEA based on CUX1 (Hsa)
- Hs3st-B: implicated via orthology, IEA based on HS3ST2 (Hsa)
- polybromo: implicated via orthology, IEA based on PBRM1 (Hsa)
- Ugt49B2: implicated via orthology, IEA based on UGT1A1 (Hsa)
- CAH5: implicated via orthology, IEA based on CA12 (Hsa)
- Hrb98DE: marker via orthology, IEA based on HNRNPA2B1 (Hsa); IEA based on HNRNPA1 (Hsa)
- WDR79: implicated via orthology, IEA based on WRAP53 (Hsa)
- Rel: implicated via orthology, IEA based on NFKB1 (Hsa) | marker via orthology, IEA based on NFKB1 (Hsa)
- Drice: implicated via orthology, IEA based on CASP3 (Hsa)
- scb: marker via orthology, IEA based on ITGA9 (Hsa)
- Dark: marker via orthology, IEA based on APAF1 (Hsa)
- betaTub97EF: implicated via orthology, IEA based on TUB2 (Sce)
- Jheh2: marker via orthology, IEA based on EPHX1 (Hsa)
- Ugt302K1: implicated via orthology, IEA based on UGT1A1 (Hsa)
- Hsc70-1: implicated via orthology, IEA based on HSPA1B (Hsa)
- CG8032: implicated via orthology, IEA based on PAOX (Hsa)
- hep: implicated via orthology, IEA based on MAP2K7 (Hsa)
- htl: implicated via orthology, IEA based on FGFR1 (Hsa); IEA based on FGFR4 (Hsa) | marker via orthology, IEA based on FGFR4 (Hsa)
- Egfr: marker via orthology, IEA based on EGFR (Hsa); IEA based on ERBB3 (Hsa) | implicated via orthology, IEA based on EGFR (Hsa), ERBB3 (Hsa)
- Cyp12b2 (Cytochrome P450 12b2): marker via orthology, IEA based on CYP24A1 (Hsa) | implicated via orthology, IEA based on CYP24A1 (Hsa)
- Cyp12e1: marker via orthology, IEA based on CYP24A1 (Hsa) | implicated via orthology, IEA based on CYP24A1 (Hsa)
- btl: implicated via orthology, IEA based on FGFR1 (Hsa); IEA based on FGFR4 (Hsa) | marker via orthology, IEA based on FGFR4 (Hsa)
- sr: marker via orthology, IEA based on EGR1 (Hsa)
- CAH6: implicated via orthology, IEA based on CA12 (Hsa)
- Jra: marker via orthology, IEA based on JUNB (Hsa)
- CG45002: marker via orthology, IEA based on FAP (Hsa)
- CG30054: marker via orthology, IEA based on GNAQ (Hsa)
- Pkc53E: implicated via orthology, IEA based on PRKCB (Hsa)
- Nrg: marker via orthology, IEA based on L1CAM (Hsa)
- CycD: implicated via orthology, IEA based on CCND1 (Hsa) | marker via orthology, IEA based on CCND2 (Hsa); IEA based on CCND1 (Hsa)
- E2f1: implicated via orthology, IEA based on E2F3 (Hsa); IEA based on E2F1 (Hsa) | marker via orthology, IEA based on E2F1 (Hsa)
- spel1 (spellchecker1): implicated via orthology, IEA based on MSH2 (Hsa)
- Mdr49 (Multi drug resistance 49): implicated via orthology, IEA based on ABCB1 (Hsa)
- Akt: marker via orthology, IEA based on AKT3 (Hsa); IEA based on AKT1 (Hsa)
- Xpd: implicated via orthology, IEA based on ERCC2 (Hsa)
- Ercc1: marker via orthology, IEA based on ERCC1 (Hsa)
- Diap2: marker via orthology, IEA based on BIRC2 (Hsa), BIRC3 (Hsa) | implicated via orthology, IEA based on BIRC3 (Hsa)
- sl: implicated via orthology, IEA based on PLCG1 (Hsa)
- if: marker via orthology, IEA based on ITGA9 (Hsa)
- Ptp4E: implicated via orthology, IEA based on PTPRB (Hsa) | marker via orthology, IEA based on PTPRB (Hsa)
- slp1: implicated via orthology, IEA based on FOXL2 (Hsa)
- Cyp12c1 (Cytochrome P450 12c1): implicated via orthology, IEA based on CYP24A1 (Hsa) | marker via orthology, IEA based on CYP24A1 (Hsa)
- CG33178: marker via orthology, IEA based on PTGES (Hsa)
- Irp-1B: marker via orthology, IEA based on IREB2 (Hsa)
- tefu: marker via orthology, IEA based on ATM (Hsa) | implicated via orthology, IEA based on ATM (Hsa)
- Cht9: marker via orthology, IEA based on CHI3L1 (Hsa)
- CG14073: marker via orthology, IEA based on BCORL1 (Hsa)
- SdhA: implicated via orthology, IEA based on SDHA (Hsa)
- CG31704 (uncharacterized protein): marker via orthology, IEA based on SPINK1 (Hsa)
- RunxA: implicated via orthology, IEA based on RUNX2 (Hsa), RUNX3 (Hsa) | marker via orthology, IEA based on RUNX1 (Hsa)
- Cyp12d1-p: implicated via orthology, IEA based on CYP24A1 (Hsa) | marker via orthology, IEA based on CYP24A1 (Hsa)
- betaTub56D: implicated via orthology, IEA based on TUB2 (Sce)
- mys: marker via orthology, IEA based on ITGB1 (Hsa), ITGB3 (Hsa)
- CAH9: implicated via orthology, IEA based on CA12 (Hsa), CA9 (Hsa)
- LRP1: implicated via orthology, IEA based on LRP1B (Hsa)
- Timp: marker via orthology, IEA based on TIMP3 (Hsa)
- CG8353: implicated via orthology, IEA based on CDA (Hsa)
- Jheh1: marker via orthology, IEA based on EPHX1 (Hsa)
- CG7546 (uncharacterized protein): implicated via orthology, IEA based on BAG6 (Hsa)
- RnrL: marker via orthology, IEA based on RRM1 (Hsa)
- Kdm2: implicated via orthology, IEA based on KDM2A (Hsa) | marker via orthology, IEA based on KDM2A (Hsa)
- Arpc5: marker via orthology, IEA based on ARPC5 (Hsa)
- brm: implicated via orthology, IEA based on SMARCA4 (Hsa)
- Mdr65: implicated via orthology, IEA based on ABCB1 (Hsa)
- Idgf1: marker via orthology, IEA based on CHI3L1 (Hsa)
- Cyt-c-p: marker via orthology, IEA based on CYCS (Hsa) | implicated via orthology, IEA based on CYCS (Hsa)
- CG46385: implicated via orthology, IEA based on TENT5A (Hsa)
- HtrA2: marker via orthology, IEA based on HTRA1 (Hsa)
- CG17684: marker via orthology, IEA based on FAP (Hsa)
- Pvr: marker via orthology, IEA based on CSF1R (Hsa), KDR (Hsa) | implicated via orthology, IEA based on CSF1R (Hsa); IEA based on KDR (Hsa)
- Nf1: marker via orthology, IEA based on NF1 (Hsa)
- nAChRbeta2: implicated via orthology, IEA based on CHRNA5 (Hsa)
- SdhAL: implicated via orthology, IEA based on SDHA (Hsa)
- rdx: marker via orthology, IEA based on SPOP (Hsa)
- Mkk4: implicated via orthology, IEA based on MAP2K4 (Hsa)
- Dcp-1: implicated via orthology, IEA based on CASP3 (Hsa), CASP7 (Hsa) | marker via orthology, IEA based on CASP3 (Hsa)
- zfh2: marker via orthology, IEA based on ZFHX3 (Hsa)
- CG10226: implicated via orthology, IEA based on ABCB1 (Hsa)
- Kdm3: marker via orthology, IEA based on KDM3B (Hsa)
- betaTub85D: implicated via orthology, IEA based on TUB2 (Sce)
- Fum1 (Fumarase 1): implicated via orthology, IEA based on FH (Hsa)
- Stim: marker via orthology, IEA based on STIM1 (Hsa)
- XRCC1 (XRCC1): implicated via orthology, IEA based on XRCC1 (Hsa)
- Idgf2: marker via orthology, IEA based on CHI3L1 (Hsa)
- Idgf3 (Imaginal disc growth factor 3): marker via orthology, IEA based on CHI3L1 (Hsa)
- sima: implicated via orthology, IEA based on EPAS1 (Hsa), HIF1A (Hsa)
- Cdk4: implicated via orthology, IEA based on CDK4 (Hsa), CDK6 (Hsa) | marker via orthology, IEA based on CDK6 (Hsa); IEA based on CDK4 (Hsa)
- Brd7-9 (Bromodomain containing 7/9): marker via orthology, IEA based on BRD7 (Hsa)
- knk: marker via orthology, IEA based on THBD (Hsa)
- usp: implicated via orthology, IEA based on RXRG (Hsa)
- nAChRalpha1: implicated via orthology, IEA based on CHRNA5 (Hsa)
- HDAC3: implicated via orthology, IEA based on HDAC3 (Hsa)
- SamDC: implicated via orthology, IEA based on AMD1 (Hsa)
- CG8349: implicated via orthology, IEA based on CDA (Hsa)
- CAH7: implicated via orthology, IEA based on CA12 (Hsa), CA9 (Hsa)
- Tes: implicated via orthology, IEA based on TES (Hsa)
- Smox: marker via orthology, IEA based on SMAD3 (Hsa)
- Calr: marker via orthology, IEA based on CALR (Hsa)
- Spn85F: marker via orthology, IEA based on SERPINF1 (Hsa)
- Sirt1: marker via orthology, IEA based on SIRT1 (Hsa)
- CG1620: marker via orthology, IEA based on MIER3 (Hsa)
- FBXO11: implicated via orthology, IEA based on FBXO11 (Hsa)
- Top2: implicated via orthology, IEA based on TOP2A (Hsa) | marker via orthology, IEA based on TOP2A (Hsa)
- Fum4: implicated via orthology, IEA based on FH (Hsa)
- Cyp12d1-d: implicated via orthology, IEA based on CYP24A1 (Hsa) | marker via orthology, IEA based on CYP24A1 (Hsa)
- Dif: implicated via orthology, IEA based on RELA (Hsa)
- Myd88: implicated via orthology, IEA based on MYD88 (Hsa) | marker via orthology, IEA based on MYD88 (Hsa)
- CycE: marker via orthology, IEA based on CCNE1 (Hsa)
- Manf: implicated via orthology, IEA based on MANF (Hsa)
- ome: marker via orthology, IEA based on FAP (Hsa)
- raskol: marker via orthology, IEA based on DAB2IP (Hsa)
- Tet: implicated via orthology, IEA based on TET2 (Hsa)
- p53: marker via orthology, IEA based on TP53 (Hsa) | implicated via orthology, IEA based on TP73 (Hsa)
- Gcn5: marker via orthology, IEA based on KAT2A (Hsa)
- Ddr: implicated via orthology, IEA based on DDR1 (Hsa) | marker via orthology, IEA based on DDR2 (Hsa)
- Sox14: marker via orthology, IEA based on SOX4 (Hsa)
- mus201: implicated via orthology, IEA based on ERCC5 (Hsa)
- eg: implicated via orthology, IEA based on ESR1 (Hsa)
- barr: marker via orthology, IEA based on NCAPH (Hsa)
- smal: implicated via orthology, IEA based on DDR1 (Hsa) | marker via orthology, IEA based on DDR2 (Hsa)
- Gpxl (Glutathione peroxidase-like): marker via orthology, IEA based on GPX1 (Hsa) | implicated via orthology, IEA based on GPX1 (Hsa)
- Ptp10D: implicated via orthology, IEA based on PTPRB (Hsa) | marker via orthology, IEA based on PTPRB (Hsa)
- CG17760: marker via orthology, IEA based on GNAQ (Hsa)
- Abl: marker via orthology, IEA based on ABL1 (Hsa)
- CG43366: marker via orthology, IEA based on SERPINF1 (Hsa)
- dl (dorsal): implicated via orthology, IEA based on RELA (Hsa)
- Thor (thor): marker via orthology, IEA based on EIF4EBP1 (Hsa)

Further genes annotated to more specific terms (77):
Lerp, CG6083, Spn55B, Spn27A, CG7497, AMPdeam, SmB, Set2, ptc, Src42A, by, Ras85D, E(spl)m3-HLH, eco, Fas3, Psi, Myc, FER, Dsor1, St3, Gp93, Sdc, CG4896, Sytbeta, XNP,
Idh, Spn88Eb, CG4887, CG7011, Btk, hbn, Muc12Ea, Xpc, hyx, spo, Spn47C, FucT6, mr, Pi3K21B, spok, arm, Mkp3, Spn28Da, HP1b, E5, Spn42Dd, Muc11A, Eaat1, Spn28F, Antp,
Bsg, nec, Spn28B, Spn28Dc, Spn38F, Spn53F, Pc, CG15356, msn, G9a, Spn28Db, Daxx, Spn88Ea, Pph13, ems, SmE, CG7378, St1, pdm3, pix, Blimp-1, Spn43Aa, Fak, Traf4, Plod,
Spn31A, Mi-2

Disease: lung non-small cell carcinoma
A lung carcinoma that is characterized as any type of epithelial lung cancer other than small cell lung carcinoma.
Identifier: DOID:3908
Synonyms: non-small cell lung cancer; nonsmall cell lung cancer; non-small-cell lung carcinomas; NSCLC
Parent terms: is a bronchus carcinoma; is a lung carcinoma
Child terms with annotated genes: lung non-squamous non-small cell carcinoma (1); lung squamous cell carcinoma (50); lung adenocarcinoma (131); lung large cell carcinoma (7)
